GO term: substrate localization to autophagosome
Species: Bos taurus
Database: Gene Ontology annotations
Description: The localization process by which an autophagic substrate is delivered to a forming autophagosome.
Identifier: GO:0061753
Synonyms: substrate sequestration to autophagosome; substrate sequestration to phagophore
Parent terms: is a establishment of localization in cell; part of autophagosome assembly
Aspect: biological process
Evidence codes: IEA electronic annotation

Genes annotated directly: involved in, IEA (5):
STBD1, BNIP3, IRGQ, RETREG3, RETREG2
